Organism: Homo sapiens
Source: Enrichr library Rummagene signatures
Set type: gene sets mined from supplementary tables of open-access papers
Resource: https://rummagene.com/

Labelled up (217):
ABCC4, ABHD2, ACACA, ACADL, ACADSB, ACP3, ACSL3, ADRB2, AGTR1, AKAP12, ALB, ALDH1A3, ALDH6A1, AMD1, ANG, ANKH, ANKRD29, AQP3, AR, ARHGAP6, ARHGEF26, ARHGEF37, ARRDC4, ASB9, ATP6V0E2,
AZGP1, BDH1, BEND4, BMPR1B, BMX, C5, CCDC74A, CCDC74B, CCND1, CFAP69, CGREF1, CHPT1, CHRNA2, CITED2, CLGN, CLU, CNGA1, CNTN3, COLEC12, CPNE4, CRACR2B, CREB3L4, CROT, CRYL1, CSGALNACT1,
CTNND2, CUX2, CWH43, CYP2U1, CYP39A1, DCXR, DHRS3, DHRS7, DLX1, DLX2, DNASE2B, DOCK8, EGF, ELL2, ENDOD1, EPHX2, ERGIC1, F5, FAM110B, FASN, FBXL7, FGFRL1, FKBP5, FOLH1, FOLH1B,
FOXA1, GALNT7, GAMT, GATA2, GC, GCAT, GDF15, GGT1, GGT2P, GGT3P, GGTLC1, GGTLC2, GGTLC3, GHR, GLUD1, GLUD2, GNG7, GNMT, GREB1, GRIN3A, GRTP1, GUCY1A1, GULP1, H2AJ, HERC3,
HGD, HMGCS2, HOMER2, HOXA10, HOXA11, HOXA13, HOXB13, HPGD, HPN, HSBP1L1, IDH1, IGF1, IGF1R, IL1R1, IQGAP2, IRS1, IRS2, IRX3, ITGB5, KLF15, KLF9, KLK1, KLK4, KRTCAP3, LATS2,
LPAR3, MAOA, MBOAT2, MCCC2, MESP1, MLPH, MME, MSMB, MYBPC1, MYO6, NCAM2, NEDD4L, NETO1, NFIX, NKX3-1, NME3, NPDC1, NUDT8, OPLAH, PAG1, PBLD, PDE9A, PDLIM5, PEBP4, PEX11A,
PGC, PI15, PLA1A, PLA2G7, PLEKHH1, PLPP1, PMEPA1, PPM1K, PPP3CA, PRLR, PRR16, PSCA, PTGFR, RAMP1, RECK, RHOD, RHOU, RPS4X, SCUBE2, SELENOP, SH3RF1, SLC17A4, SLC22A23, SLC22A3, SLC25A27,
SLC25A37, SLC26A3, SLC2A12, SLC30A4, SLC43A1, SLC4A4, SMO, SMPDL3A, SOCS2, SPDEF, SPINK1, SPON2, STEAP1, STEAP1B, STEAP2, STEAP4, TBX3, TCEA3, THRB, TMED6, TMEFF2, TMPRSS2, TP53INP1, TRIM36, TRPM4,
TRPM8, TRPV6, TTR, TUT7, UGT2B10, UGT2B11, UGT2B15, UGT2B17, UGT2B28, UGT2B4, UGT2B7, USP54, VIPR1, ZBTB16, ZG16B, ZNF385B, ZSCAN18

Gene set: PMC9414743-NIHMS1797327-supplement-2.xlsx-DEGs-Cluster1 UP
Study: PMC9414743
